SUZ12 (SUZ12 polycomb repressive complex 2 subunit)
Homo sapiens, TransmiR v3, literature

Repressed microRNAs (2):
- hsa-mir-204: UM-SCC1, ChIP; PMID 31938073
- hsa-mir-31: PMID 22264793

Regulated microRNAs, direction not stated (1):
- hsa-mir-217: PMID 25703328
